# PPARD human tf ARCHS4 coexpression

Organism: Homo sapiens
Source: Enrichr library ARCHS4 TFs Coexp
Set type: genes whose expression correlates most with the named gene across public RNA-seq samples
Resource: http://amp.pharm.mssm.edu/archs4

Genes (299):
ABCC1, ABCD1, ABR, ACTN1, ACTN4, AGAP3, AGPAT3, AKT1S1, ANAPC2, ANKRD52, ANXA11, AP1B1, AP5Z1, APH1A, ARAP1, ARFGAP1, ARHGAP31, ARHGDIA, ARHGEF10L, ARHGEF11, ARHGEF2, ATN1, ATXN7L3, BCL3, BCL9L,
BTBD2, C1QC, CAMTA2, CAPG, CAPN15, CAPNS1, CAPZB, CCR1, CCR5, CD14, CD151, CD163, CD68, CD81, CDC42EP1, CEBPB, CENPB, CEP170B, CHMP4B, CIC, CLCN7, CLEC5A, CLPTM1, CLTB, CNOT12,
CORO1B, CSF1, CSF1R, CSTB, CTDSP1, CTSB, CTSD, CTSL, CTSZ, CXCL16, CXCL3, CYFIP1, DAGLA, DLST, DNAJC5, DNM2, DOT1L, DVL1, EFHD2, EHBP1L1, EHD1, EMILIN2, EML3, EMP1, ENG,
EPOP, ERF, FAM20C, FBRS, FBXW5, FCGRT, FGFRL1, FHOD1, FLII, FLNA, FOSL2, FPR3, FURIN, FZR1, GAA, GAK, GBF1, GNA12, GNAI2, GNB2, GPR68, GPR84, GRAMD1A, GRINA, GRN,
ICAM1, IER3, IFI30, IL1RN, IL4R, INF2, INPPL1, INTS1, ISY1-RAB43, ITGA5, ITGAX, KCNK13, KIAA0930, KLF16, LAMP1, LASP1, LENG8, LILRB4, LIMK1, LMF2, LRP1, LRP10, MAFK, MAN2B1, MAN2B2,
MAP3K11, MAP7D1, MAPK13, MAPKAPK2, MED15, METRNL, MGAT1, MGAT4B, MGLL, MICAL2, MICALL1, MINK1, MLLT6, MMP14, MMP19, MMP9, MOGS, MSC, MVP, MYH9, MYO1C, MYO9B, NACC1, NBL1, NCOR2,
NDST1, NECTIN2, NFKB2, NIBAN2, NINJ1, NUCB1, OCSTAMP, OGFR, PACS1, PCNX3, PDE4A, PDXK, PFKFB3, PGAP6, PHC2, PI4K2A, PIK3R5, PILRA, PIM3, PIP5K1C, PITPNM1, PLA2G7, PLAUR, PLD2, PLD3,
PLEC, PLEKHM2, PLEKHO2, PLXNB2, PLXND1, PNPLA6, PPIF, PPP1R12C, PPP1R18, PPP1R9B, PPP6R1, PRKACA, PRKCD, PSAP, PTPN23, PXDC1, PXN, RAB1B, RAB35, RAB43, RAB5C, RALGDS, RAPGEF1, RELA, RELB,
REXO1, RIPOR1, RNH1, RNPEPL1, RPS6KA1, RPS6KA4, RRAS, RRBP1, SBF1, SBNO2, SCAF1, SDF4, SEC61A1, SELENON, SEPTIN9, SERINC2, SH3BP1, SH3BP5L, SH3GL1, SIGLEC9, SIN3B, SKI, SLAMF8, SLC15A3, SLC16A3,
SLC37A2, SLC39A13, SLC39A7, SLC43A2, SLC49A3, SLC4A2, SLC9A1, SNRNP70, SNX8, SNX9, SORBS3, SPHK1, SPSB1, SQOR, SRC, STAT6, STK40, SUPT6H, SZRD1, TAOK2, TBC1D2, TBC1D2B, TBC1D9B, TCIRG1, TESK1,
TFE3, TGFB1, TGOLN2, TICAM1, TIMP2, TLN1, TMBIM1, TMEM127, TMEM184B, TMEM214, TMEM259, TMEM63B, TNFRSF14, TNFRSF1B, TNIP1, TNK2, TNS3, TOM1, TOR4A, TPCN1, TPD52L2, TRIP10, TSPAN4, TTYH3, TYMP,
UBTD1, UPF1, USF2, VAC14, VASP, VPS37C, WDR1, WDR81, WDTC1, XAB2, YKT6, ZBTB7B, ZC3H12A, ZC3H7B, ZDHHC5, ZDHHC8, ZFAND3, ZMIZ2, ZNF316, ZNF385A, ZNF710, ZNF865, ZSWIM8, ZYX
